purine nucleotide salvage
Canis lupus familiaris, Gene Ontology annotations

Any process which produces a purine nucleotide from derivatives of it, without de novo synthesis.

Identifier: GO:0032261
Parent terms: is a purine nucleotide biosynthetic process; is a purine-containing compound salvage; is a nucleotide salvage
Child terms with annotated genes: NAD+ biosynthetic process via the salvage pathway (5); purine ribonucleotide salvage (11); purine deoxyribonucleotide salvage (1)
Aspect: biological process
Evidence codes: IEA electronic annotation

Genes annotated directly (2):
- ADA (adenosine deaminase): involved in, IEA
- DCK (deoxycytidine kinase): involved in, IEA

Further genes annotated to more specific terms (16):
NAPRT HPRT1 PRTFDC1 AMPD1 ADSS1 AMPD3 APRT DGUOK ADK NMNAT1 A0A8I3NBQ2 NMNAT3 PNP ADSL AMPD2 SLC25A51
